Organism: Sus scrofa
Source: Gene Ontology annotations
Aspect: cellular component
Evidence codes: IBA biological aspect of ancestor; IEA electronic annotation; ISS sequence or structural similarity

Genes annotated directly (9):
- ARF6 (ADP ribosylation factor 6): is active in, IEA
- ARL3 (ADP ribosylation factor like GTPase 3): located in, ISS
- AURKB (aurora kinase B): is active in, IBA | located in, ISS; IEA
- CDC42 (cell division cycle 42): located in, IEA; ISS
- EXOC7 (exocyst complex component 7): is active in, IEA
- MITD1 (microtubule interacting and trafficking domain containing 1): colocalizes with, IBA; IEA | located in, IEA
- PIK3C3 (phosphatidylinositol 3-kinase catalytic subunit type 3): located in, IEA; ISS
- PKP4 (plakophilin 4): colocalizes with, ISS
- SPAST (spastin): colocalizes with, IEA; ISS | located in, IEA

Genes annotated directly: located in, IEA (90):
CHMP6 MARK4 ANKLE1 DDX11 ARL2BP CHMP5 CENPF NEK2 ANKRD45 CCDC69 PKN2 MAPRE3 SH3GLB1 KATNAL1 CCDC146 ERH CCDC66 AGBL5 CENPE KIF4A FIRRM RAN SHCBP1 CDCA8 EML4
VPS4A MAP7D2 KIF14 EXOC3 CCDC124 CHMP1A DAPK3 SSNA1 SIRT2 UVRAG CDK1 IST1 NOAZFP KATNA1 HSPA5 SPART OSGIN1 TTC28 MTCL2 PKN1 CHMP2B KEAP1 SSH1 LOC102165761 RALA
URB2 GEM KIF20B VPS37B CEP44 SEPTIN7 CLIC4 PRC1 SVIL TXNDC9 CTNND1 ECT2 PLK1 RNF8 NUDC KIF20A DNM2 RALB TRAPPC14 EML3 ATXN10 SLC2A1 SEPTIN1 RCC2 DNM3
LZTS2 RAB8A CTDP1 CHMP2A MICAL1 TBCK IQGAP1 SEPTIN2 RAB11FIP4 CHMP4A SAFB BIRC6 ANKRD54 LUZP1 NAT10

Genes annotated directly: colocalizes with, IEA (4):
FLCN ABRAXAS2 PDXP CYLD

Genes annotated directly: is active in, IBA | located in, IEA (15):
CEP126 MPLKIP RACGAP1 KLHDC8B CEP55 KLHL9 TEX14 ZFYVE26 RAB11FIP3 ALKBH4 MAP10 INCENP ZFYVE19 USP8 HEPACAM2

Genes annotated directly: is active in, IBA (6):
A0A287AAJ8, DCDC1, JTB, MTCL1, PRODH2, USP50

Genes annotated directly: located in, ISS; IEA (4):
BIRC5 DCTN3 RACK1 RAP2B

Further genes annotated to more specific terms (9):
CAPG EXOC2 VPS4B EXOC1 KIF23 NUP62 MICAL3 CNTRL PDCD6IP

GO term: midbody
A thin cytoplasmic bridge formed between daughter cells at the end of cytokinesis. The midbody forms where the contractile ring constricts, and may persist for some time before finally breaking to complete cytokinesis.
Identifier: GO:0030496
Parent terms: is a cellular anatomical structure
Child terms with annotated genes: Flemming body (13)
